Gene list: DMS53
Species: Homo sapiens
Database: Harmonizome dataset CCLE Cell Line Gene Mutation Profiles
Set type: cell line
Association: gene-cell line associations by mutation of gene in cell line
Measurement: gene mutation by hybrid capture sequencing

Genes (86):
ACACA, ADAM28, ADAMTSL3, ADGRB3, AKAP12, AKT1, ALPK1, APAF1, AXL, BRSK1, CD44, CDK1, CDK11B, CEP43, CLTCL1, COQ8A, CREB3L2, CXCL12, DCLK1, DIP2C, DST, EPHA6, ETV1, FBN2, FGFR3,
FLI1, FN1, GRIA3, GRIK1, GRK6, GUCY1A2, GUCY2C, HDAC3, HNF1A, ILK, ITPR2, KAT6B, KLK7, LETM2, MAML3, MAP3K1, MAP3K14, MELK, MYB, MYH9, MYLK, NCAM1, NCOA1, NFATC1, NR1H2,
NSD1, NTRK2, NUP98, PAX3, PIK3C2G, PIP4K2A, PKN2, PMS2, PRKDC, PTPN1, PTTG1, RASGRF1, RECQL4, RGL4, RPS6KA5, SLC6A8, SMARCA4, SNX19, STK25, STK31, TACC3, TAF1L, TEC, TET1, TEX14,
TGFB2, TMEM123, TNFRSF12A, TP53, TSC2, TTN, UNC79, VEGFC, WNK3, ZFYVE9, ZNF423
